# FOXO1 and SREBP-1C Role in beta-Cell Suppression (Rodent Model)

Organism: Homo sapiens
Source: Enrichr library Elsevier Pathway Collection
Set type: genes taking part in a curated pathway
Resource: http://www.transgene.ru/disease-pathways/

Genes (32):
AKT1, CCND1, EIF2AK2, FOXO1, GRB2, HMOX1, IGF1, IGF1R, INS, INSR, IRS2, JAK2, MAFA, MAP2K1, MAP2K2, MAPK1, MAPK3, MAPK8, NEUROD1, PDPK1, PDX1, RAB27A, RAF1, SH2B1, SH2B2,
SHC1, SIRT1, SOS1, SREBF1, STAT3, SYTL4, UCP2
